Synaptic term: integral component of synaptic membrane
Species: Homo sapiens
Database: SynGO
GO term: GO:0099699

Annotated genes (10):
- ANO6 (anoctamin 6): PMID 32101737 (intacttissue, confocal, antibody)
- GABRG3 (gamma-aminobutyric acid type A receptor subunit gamma3): PMID 10536013 (intacttissue, confocal, antibody)
- GHSR (growth hormone secretagogue receptor): PMID 24367106 (intacttissue, cultneuron, confocal, wb, generic, overexpression, antibody)
- ITGB1 (integrin subunit beta 1): PMID 16467530 (cultneuron, confocal, antibody)
- ITGB3 (integrin subunit beta 3): PMID 16467530 (intacttissue, cultneuron, confocal, wb, generic, antibody)
- ITGB5 (integrin subunit beta 5): PMID 16467530 (intacttissue, cultneuron, confocal, wb, generic, antibody)
- PTPRA (protein tyrosine phosphatase receptor type A): PMID 16899073 (intacttissue, wb, generic, antibody)
- SLC2A3 (solute carrier family 2 member 3): PMID 21307237 (intacttissue, cultneuron, confocal, wb, generic, antibody)
- SYT3 (synaptotagmin 3): PMID 10373432 (intacttissue, generic, wb, generic, radioimmunoassay, antibody)
- SYT6 (synaptotagmin 6): PMID 10373432 (intacttissue, wb, generic, radioimmunoassay, antibody)
